microRNA set: Fgd4
Species: Mus musculus
Database: miEAA, miRTarBase mature

microRNAs (9):
- mmu-let-7b-5p
- mmu-miR-15a-5p
- mmu-miR-15b-5p
- mmu-miR-16-5p
- mmu-miR-1906
- mmu-miR-1907
- mmu-miR-195a-5p
- mmu-miR-322-5p
- mmu-miR-497a-5p
